microRNA set: TBC1D1
Species: Homo sapiens
Database: miEAA, miRTarBase mature

microRNAs (10):
- hsa-miR-2682-5p
- hsa-miR-548au-3p
- hsa-miR-125a-5p
- hsa-miR-299-5p
- hsa-miR-34b-5p
- hsa-miR-7-1-3p
- hsa-miR-3714
- hsa-miR-449c-5p
- hsa-miR-193b-3p
- hsa-miR-125b-5p
